Organism: Mus musculus
Source: Gene Ontology annotations
Aspect: molecular function
Evidence codes: IDA direct assay; IEA electronic annotation; IPI physical interaction; ISO sequence orthology; ISS sequence or structural similarity

Genes annotated directly (5):
- Ackr3: enables, ISS; IEA; ISO
- Ackr5: enables, IDA PMID:37554323; ISO
- Cxcr3: enables, ISS; ISO
- Cxcr6: enables, IPI with Cxcl16 PMID:11017100
- Hmgb1 (high mobility group box 1): enables, IEA; ISO

Further genes annotated to more specific terms (3):
A2m Cxcr1 Cxcr2

GO term: C-X-C chemokine binding
Binding to a C-X-C chemokine; C-X-C chemokines have a single amino acid between the first two cysteines of the characteristic four cysteine motif.
Identifier: GO:0019958
Parent terms: is a chemokine binding
Child terms with annotated genes: interleukin-8 binding (3)
